Organism: Rattus norvegicus
Source: Rat Genome Database disease ontology annotations
Evidence codes: ISO sequence orthology

Genes annotated directly (1):
- Dll4 (delta like canonical Notch ligand 4): ISO from OMIM; ISO from ClinVar PMID:25741868

Disease: Adams-Oliver syndrome 6
An Adams-Oliver syndrome that has material basis in heterozygous mutation in the DLL4 gene on chromosome 15q15.1.
Identifier: DOID:0061348
Synonyms: AOS6; DLL4-related condition
Parent terms: is a autosomal dominant disease; is a Adams-Oliver syndrome
